# establishment or maintenance of apical/basal cell polarity (GO:0035088)

Organism: Caenorhabditis elegans
Source: WormEnrichr library Coexpression Predicted GO Biological Process 2018
Set type: genes predicted for the term from their co-expression with genes already linked to it

Genes (200):
aat-3, acn-1, aco-1, afd-1, ajm-1, alg-1, apa-2, apb-1, apl-1, aqp-2, atf-2, atgp-1, B0198.3, bicd-1, blmp-1, C14B9.2, cam-1, casc-3, cbp-1, cdh-3, cdh-4, ced-11, ceh-20, cfi-1, chd-3,
clec-78, cnt-2, col-121, col-76, col-99, csk-1, cst-2, daf-1, daf-8, ddr-1, deb-1, dep-1, dgn-1, dlg-1, dpy-10, dpy-17, dpy-22, dpy-27, dsh-1, dys-1, ebax-1, eef-1A.2, efn-4, egl-19, egl-27,
egl-30, egl-44, egl-46, emb-9, epi-1, eps-8, etr-1, F14B4.1, F26A10.2, F43B10.1, F47G4.4, frm-2, ftt-2, gap-2, gbf-1, gck-4, gei-4, gex-2, gid-2, gon-2, gpb-1, grdn-1, grh-1, hbl-1, hda-4,
hlb-1, hmp-1, hmr-1, hsp-3, ina-1, jac-1, jmjd-3.1, kal-1, kin-20, kpc-1, lam-1, lam-2, ldb-1, let-19, let-2, let-268, let-4, let-526, let-805, lgl-1, lin-10, lin-17, lin-59, lit-1, lrch-1,
lrk-1, lrp-2, mab-20, mab-31, madd-2, magi-1, mbk-2, mel-11, mig-10, mig-15, mig-6, mnr-1, mrp-1, mrp-5, myrf-2, nab-1, nhx-4, nid-1, nsy-1, nsy-4, pac-1, par-1, pat-2, pdi-2, pha-4,
piki-1, plx-1, plx-2, pop-1, pqn-80, pros-1, ptp-3, ptrn-1, pxf-1, pxn-2, R03E9.2, R09E10.5, rbc-1, rgl-1, rho-1, rpm-1, sam-10, sax-3, sca-1, sdn-1, sdpn-1, sec-16A.2, sel-2, set-16, shn-1,
sid-3, slo-1, sma-1, sma-9, snf-1, spat-3, spc-1, sqt-3, src-1, ssl-1, sup-26, sup-37, syd-2, syg-1, syg-2, T04B8.5, tag-196, ten-1, tln-1, toca-1, tol-1, tsp-14, ttx-1, tub-2, uggt-1,
unc-112, unc-115, unc-116, unc-16, unc-33, unc-44, unc-5, unc-52, unc-53, unc-68, unc-70, unc-73, unc-83, unc-84, vab-1, vab-10, vab-3, vav-1, ver-3, wnk-1, Y56A3A.2, zag-1, zfh-2, zfp-1, zoo-1
